lipid droplet (GO:0005811)
Caenorhabditis elegans, WormEnrichr library GO Cellular Component AutoRIF

Set type: genes linked to the term through PubMed papers that mention both

Genes (62):
- abhd-5.1 (Abhydrolase domain-containing protein abhd-5.1)
- acbp-1 (Acyl-CoA-binding protein homolog 1)
- acox-1.1 (Acyl-coenzyme A oxidase acox-1.1)
- acox-1.2 (Acyl-coenzyme A oxidase acox-1.2)
- acs-1 (Medium-chain acyl-CoA ligase ACSF2, mitochondrial)
- acs-2 (Medium-chain acyl-CoA ligase ACSF2, mitochondrial)
- acs-22 (Very long-chain fatty acid transport protein;long-chain-fatty-acid--CoA ligase)
- acs-4 (long-chain-fatty-acid--CoA ligase)
- ain-1 (ALG-1 INteracting protein)
- asm-3 (Putative sphingomyelin phosphodiesterase asm-3;Sphingomyelin phosphodiesterase)
- atgl-1 (PNPLA domain-containing protein;Patatin-like phospholipase domain-containing protein atgl-1)
- C30F12.4 (LITAF domain-containing protein)
- ccz-1 (Vacuolar fusion protein CCZ1 homolog)
- cpl-1 (Cathepsin L-like)
- daf-2 (Insulin-like receptor subunit beta;Protein kinase domain-containing protein;receptor protein-tyrosine kinase)
- daf-22 (Non-specific lipid-transfer protein-like 2)
- daf-4 (Cell surface receptor daf-4;Serine/threonine-protein kinase receptor;receptor protein serine/threonine kinase)
- daf-7 (Dauer larva development regulatory growth factor daf-7)
- dbl-1 (Protein dbl-1)
- dhs-19 (DeHydrogenases, Short chain)
- dhs-28 (Ketoreductase domain-containing protein)
- dhs-3 (Protein dhs-3)
- dhs-4 (Short-chain dehydrogenase/reductase 3)
- dhs-9 (Dehydrogenase/reductase SDR family member 1)
- fat-1 (Omega-3 fatty acid desaturase fat-1)
- fat-2 (Delta(12) fatty acid desaturase fat-2;Fatty acid desaturase)
- fat-3 (Delta(6)-fatty-acid desaturase fat-3;Fatty acid desaturase domain-containing protein)
- fat-4 (Delta(5) fatty acid desaturase fat-4)
- fat-6 (Delta(9)-fatty-acid desaturase fat-6)
- fat-7 (Delta(9)-fatty-acid desaturase fat-7)
- fath-1 (Fatty acid 2-hydroxylase)
- hlh-30 (Helix-loop-helix protein 30)
- hpo-19 (NADH-cytochrome b5 reductase)
- hsp-70 (Heat shock protein 70)
- klf-3 (Kruppel-like factor 3)
- lgg-1 (Protein lgg-1)
- lid-1 (AB hydrolase-1 domain-containing protein;Abhydrolase domain-containing protein lid-1)
- lipl-5 (Lipase lipl-5)
- lipl-6 (Partial AB-hydrolase lipase domain-containing protein)
- lmp-1 (LAMP family protein lmp-1)
- maoc-1 (MaoC-like domain-containing protein)
- mdt-28 (Coiled-coil domain-containing protein mdt-28)
- mthf-1 (putative methylenetetrahydrofolate reductase (NADPH))
- nhr-49 (NR LBD domain-containing protein;Nuclear hormone receptor family member nhr-49)
- par-5 (14-3-3 domain-containing protein;14-3-3-like protein 1)
- pept-1 (Peptide transporter family 1)
- pmt-1 (Phosphoethanolamine N-methyltransferase 1)
- pod-2 (acetyl-CoA carboxylase;biotin carboxylase)
- prx-10 (Peroxisome biogenesis factor 10;Tryptophan--tRNA ligase, mitochondrial)
- rab-3 (Ras-related protein Rab-3)
- rha-1 (ATP-dependent RNA helicase A;RNA helicase)
- rict-1 (RICTOR_N domain-containing protein;Rapamycin-insensitive companion of mTOR domain-containing protein)
- rsks-1 (Ribosomal protein S6 kinase beta)
- sams-1 (putative S-adenosylmethionine synthase 1)
- sbp-1 (Processed sterol regulatory element binding protein sbp-1)
- scd-1 (Suppressor of Constitutive Dauer formation)
- spin-1 (Major facilitator superfamily (MFS) profile domain-containing protein)
- T05H4.4 (NADH-cytochrome b5 reductase)
- tub-1 (Tubby protein homolog 1)
- vit-1 (Vitellogenin-1)
- vit-2 (Vitellogenin-2)
- vit-5 (Vitellogenin-5)
